# hsa-miR-4458

Organism: Homo sapiens
Source: Harmonizome dataset TargetScan Predicted Nonconserved microRNA Targets
Set type: microRNA
Association: target gene-microRNA associations predicted using nonconserved miRNA seed sequences
Measurement: association by computational motif search

Genes (136):
SIGLEC14, PRR23A, FMO4, ABT1, ZBP1, ZCCHC9, ARG2, PARS2, CYP4F2, ZNF215, ESR2, DOK3, POM121L12, VIRMA, LHCGR, ZNF763, TNFSF10, ATG10, POLQ, ZNF10, IL22RA1, ZNF343, PLPP5, STAG3, FNDC9,
PLA2G2F, SDR42E1, C18ORF21, SSX5, SSX4B, SSX4, RMI2, BTN2A1, SIGLEC5, PUS7L, RBM19, SSX7, XG, ZNF268, TSEN34, TMEM144, IFT80, CTPS2, DDTL, RGPD6, SLC25A40, RGPD8, ZNF792, MRM1, RGPD5,
CRTAM, STARD4, AGXT2, MUC4, DIP2A, PARP16, ST7L, DYNC2LI1, SPRYD7, FAM20A, PRIM2, CD80, RPL36A, RPL34, PKD1L2, ZC3HAV1, KRT5, FBXW4, BLOC1S1, AMACR, H2BC18, VPS33A, NOTCH2NLA, PABIR3, AGBL1,
ZNF587, ZNF417, RBM12B, ROBO4, PDLIM7, GPIHBP1, MMS22L, MC2R, TEPSIN, ODF2L, MAN2A2, ABHD14B, STARD9, H6PD, RFWD3, DAPK2, HNRNPUL1, DARS2, PLCB2, RFT1, EMB, TMEM167A, RNMT, UGT3A1, FMO2,
CASZ1, CDIN1, TRMT10A, CDKAL1, SUOX, TMEM132E-DT, DCN, TEKT4P2, KIF27, SLC60A2, ZNF311, SLC35A2, NAT14, PLGLB2, GAB3, DTX3L, CDH1, GGCX, PLGLB1, GOLGA6L9, GPAT3, SPRING1, SMARCAD1, MTHFR, PARVB,
ACTMAP, POLR3A, NUDT15, C2, C3orf38, NUGGC, USB1, ZNF318, TFEC, COXFA4, ZBTB8B

Link: http://www.targetscan.org/cgi-bin/targetscan/vert_70/targetscan.cgi?mirg=hsa-miR-4458
